Disease: Pancreatic Adenosquamous Carcinoma
Species: Homo sapiens
Database: DisGeNET, all sources
UMLS: C1335299
Class: Neoplastic Process

Score below 0.1, mostly text-mined (13):
- TP53 (tumor protein p53)
- ANGPT2 (angiopoietin 2)
- VPS51 (VPS51 subunit of GARP complex)
- HIF1A (hypoxia inducible factor 1 subunit alpha)
- MUC5AC (mucin 5AC, oligomeric mucus/gel-forming)
- MUC6 (mucin 6, oligomeric mucus/gel-forming (gene/pseudogene))
- UPF1 (UPF1 RNA helicase and ATPase)
- VEGFA (vascular endothelial growth factor A)
- CRTC1 (CREB regulated transcription coactivator 1)
- CD274 (CD274 molecule)
- MAML2 (mastermind like transcriptional coactivator 2)
- MIR122 (microRNA 122)
- MIR21 (microRNA 21)
